Organism: Homo sapiens
Source: ChEA3 tissue library, innate immunity
Content: genes co-expressed with the factor in samples of this tissue

Co-expressed genes (300):
RP11-331H13.1, GPR119, RP11-44F14.4, GSTA6P, LL0XNC01-116E7.1, EDN2, PROK1, OR52H2P, MLN, RP11-91J3.1, CUBNP3, MYF5, ENO1P2, RP4-560B9.4, POLHP1, UBE2V2P2, RPS21P1, RP11-928F19.3, COX5BP8, RP11-32P22.1, RP11-627K11.3, AC018442.1, RP11-90P5.1, RARRES2P10, RP11-169K19.1,
YWHAEP3, KRT18P40, ZNF652P1, MS4A8, LL22NC03-84E4.13, AF121897.4, AC006499.3, OR1N2, CARD18, AC007327.6, RP5-827A12.2, CHAT, AC125238.3, RP11-98H4.4, RP11-613H2.1, RP11-810H18.1, CTD-2272D18.2, RP11-120I21.3, RP11-57C19.6, TAS2R40, BNIP3P10, RP3-400B16.2, OR11J5P, RP11-556O9.4, RANP8,
DNAJC19P4, RP11-813P10.1, CYP11B2, RP11-471L13.3, HSPE1P11, ERVV-2, RPL12P11, C11orf16, RP11-294C11.10, STX8P1, KCNJ18, RP11-553D4.2, TRBV8-2, OR52K1, PPP1R12BP1, ERICH5, TRGJP1, RP11-819M15.1, PPY, GTF2IP23, CTC-329H14.1, SPMAP2, ART2P, PTTG2, CT476828.11,
CT476828.22, LAMTOR5P1, HMGN2P11, RP11-324J13.3, RP1-228P16.7, MTCYBP3, TSPO2, SRP68P2, WRAP73, RPL13P4, CENPVL1, RP11-141O19.1, RP13-539F13.2, TAS2R60, TAS2R31, XXBAC-B562F10.11, ACTG1P14, RP11-305E17.4, CTD-2345M20.2, CYCSP42, PDZK1P1, FBXO27, KRT8P44, CLEC1A, RP3-422G23.3,
KRT8P26, RP5-908D6.1, RP13-638C3.6, AC004754.3, XCR1, RAD51AP1P1, CTD-2244C20.1, BTF3P13, RP11-366I13.3, HBG2, FDXACB1, CTB-31N19.2, CALR3, SERINC4, RHAG, NAGS, ZNF676, ARHGEF33, RP1-149A16.16, GS1-257G1.1, NUTM2HP, PSMD8P1, MTND4LP1, CTD-2537I9.19, CTD-2381F24.1,
TEX36, ZNF611, OR51R1P, RP11-466C23.5, AC004158.1, MAP2K1P1, RP11-79L9.2, RPL3P10, NHLRC1, RP11-211A18.2, LHX6, RBP7, OR52X1P, CFAP20DC, RPL5P17, RP4-791K14.2, AC109631.1, GCNT1P4, RP11-85L21.5, RP11-798K23.5, FDPSP7, GUCA1B, DUX4L27, OR56B3P, RPL23AP46,
RXFP2, UBE2V1P1, RNASE3, NUTM2G, ZSCAN9, RIMKLBP2, GUCY2GP, RP11-454L9.2, OCLN, DOCK9, RPL12P28, RBP5, OR8B2, GPER1, MTARC1, RP11-325L12.3, RP11-1E11.1, RP5-1118D24.2, RP11-576N17.2, HMBS, GAPDHP39, HP, OR6K1P, HYDIN2, RP5-867C24.1,
SNRPBP1, ZNF763, RP11-157L3.11, CMTM2, TREML5P, TRGV9, CELP, RGPD3, MRPL37P1, THEMIS3P, PFN1P4, GAPDHP33, RP11-332L8.1, CTB-20D2.1, AC079325.5, ZFP82, RP11-240E2.2, COX6CP18, PRNT, AC024067.1, OR10AE1P, MPPE1, SMC1B, SNX19P2, KLF14,
RP11-75L1.6, S100A12, RPL21P28, COX5BP3, RP11-106E7.1, SIM1, NHERF4, RP11-11A5.1, TMEM92, RP5-1053E7.2, RP3-509L4.3, TAS2R63P, HMGB1P24, LRIT3, PFKFB1, RHCE, ZNF14, RP11-368M16.3, CLEC18A, MYL4, RPH3A, RP11-576C12.1, ASTE1, TRGV4, PADI4,
SMG1P6, OR7E46P, GCSAM, RP11-326A13.3, SLC25A14, RP11-472I20.5, HAL, GAGE1, RNF7, RP11-426L16.10, RNASE2, CXCR2, TREX2, CYCSP20, RPS21P4, RP11-574M7.1, RP5-1107A17.2, CTD-2021A8.2, GAPDHP32, TPM3P6, CLCN1, TENT5B, TEX14BP, ASCL4, AC004893.10,
S100A8, KRT23, VNN3P, TSPAN2, RPS15AP27, SLC66A1LP, CTD-3187F8.15, ITGA2B, VPS51, BOLL, CETP, DEFT1P2, PAH, RP13-210D15.4, FOXD4L5, CTD-2021A8.3, DGAT2, MTHFS, RFPL3, ZNF750, CDH12P2, RP4-593M8.1, RP11-335G20.7, UPK3A, RP3-369A17.6,
ASB9, RP11-1023L17.2, MTND6P18, S100A9, CNR2, RP11-605P22.1, MARK2P12, CIMAP1A, AC083939.1, RP11-271C24.3, VGLL1, AC010886.2, PLBD1, FRG2, DPY19L2P1, RP11-673D15.8, CNTN6, AC007041.2, UBL7, NBPF3, RP11-345J4.5, POLR2G, GRAMD2A, GCA, ZNF34

Transcription factor: ZSCAN10 (zinc finger and SCAN domain containing 10)
